Phenotype: abnormal abdominal lymph node morphology
Species: Mus musculus
Database: Mouse Genome Informatics, Mammalian Phenotype annotations of single-gene genotypes
Description: any structural anomaly of the visceral glands that are located in the abdomen
Identifier: MP:0009625
Parent terms: is a abnormal lymph node morphology
Child terms with annotated genes: abnormal mesenteric lymph node morphology (48); abnormal celiac lymph node morphology (1)

Genes whose perturbation gives this phenotype (1):
- Trp53 (transformation related protein 53): Trp53<tm1.1Manf>/Trp53<tm1.1Manf> PMID:24013501

Further genes annotated to more specific terms (49):
- Runx3 (runt related transcription factor 3)
- Rcbtb2 (regulator of chromosome condensation (RCC1) and BTB (POZ) domain containing protein 2)
- Ccl25 (C-C motif chemokine ligand 25)
- Cyp19a1 (cytochrome P450, family 19, subfamily a, polypeptide 1)
- tlss
- Ltb (lymphotoxin B)
- Cebpb (CCAAT/enhancer binding protein beta)
- F2r (coagulation factor II thrombin receptor)
- Tlr4 (toll-like receptor 4)
- Smad3 (SMAD family member 3)
- Ifng (interferon gamma)
- Il6st (interleukin 6 signal transducer)
- Bpi (bactericidal permeablility increasing protein)
- Ikzf1 (IKAROS family zinc finger 1)
- Tnfsf11 (tumor necrosis factor (ligand) superfamily, member 11)
- Ppp2r5a (protein phosphatase 2, regulatory subunit B', alpha)
- Rrm2b (ribonucleotide reductase M2 B (TP53 inducible))
- Ltbr (lymphotoxin B receptor)
- Tox (thymocyte selection-associated high mobility group box)
- Il10rb (interleukin 10 receptor, beta)
- Tnf (tumor necrosis factor)
- Nfkb2 (nuclear factor of kappa light polypeptide gene enhancer in B cells 2, p49/p100)
- Ptgs2 (prostaglandin-endoperoxide synthase 2)
- Foxp3 (forkhead box P3)
- Relb (Relb proto-oncogene, NFKB subunit)
- Tcirg1 (T cell, immune regulator 1, ATPase, H+ transporting, lysosomal V0 protein A3)
- Sharpin (SHANK-associated RH domain interacting protein)
- Nkx2-3 (NK2 homeobox 3)
- Tnfrsf11a (tumor necrosis factor receptor superfamily, member 11a, NFKB activator)
- Pole4 (polymerase (DNA-directed), epsilon 4 (p12 subunit))
- Il7 (interleukin 7)
- Ryr2 (ryanodine receptor 2, cardiac)
- Ccr9 (C-C motif chemokine receptor 9)
- Sphk1 (sphingosine kinase 1)
- Txnip (thioredoxin interacting protein)
- Lta (lymphotoxin A)
- Rnf128 (ring finger protein 128)
- Prkdc (protein kinase, DNA activated, catalytic polypeptide)
- C9orf72 (C9orf72, member of C9orf72-SMCR8 complex)
- Tcra (T cell receptor alpha chain)
- Jak3 (Janus kinase 3)
- S1pr3 (sphingosine-1-phosphate receptor 3)
- Map3k14 (mitogen-activated protein kinase kinase kinase 14)
- Il25 (interleukin 25)
- Birc3 (baculoviral IAP repeat-containing 3)
- Lipa (lipase A, lysosomal acid type)
- Angptl4 (angiopoietin-like 4)
- Il2 (interleukin 2)
- Il2rg (interleukin 2 receptor, gamma chain)
